Set: Ribosome
Species: Caenorhabditis elegans
Database: WormEnrichr library KEGG 2019
Set type: genes taking part in a curated pathway

Genes (149):
- mrps-9 (Small ribosomal subunit protein uS9m)
- rpl-37A (Large ribosomal subunit protein eL43)
- rpl-35A (Large ribosomal subunit protein eL33)
- rps-17 (Small ribosomal subunit protein eS17)
- rps-25 (Small ribosomal subunit protein eS25)
- mrps-18C (Large ribosomal subunit protein uL3m)
- mrps-2 (Small ribosomal subunit protein uS2m)
- mrps-7 (Small ribosomal subunit protein uS7m)
- mrpl-36 (Ribosomal protein)
- mrps-15 (Small ribosomal subunit protein uS15m)
- rps-16 (Small ribosomal subunit protein uS9)
- rrn-4.11 (5S ribosomal RNA)
- rpl-32 (60S ribosomal protein L32)
- rpl-29 (60S ribosomal protein L29)
- rpl-26 (Large ribosomal subunit protein uL24)
- rplp-0 (Large ribosomal subunit protein uL10)
- rps-4 (Small ribosomal subunit protein eS4)
- rps-27 (Small ribosomal subunit protein eS27)
- rps-14 (Small ribosomal subunit protein uS11)
- mrpl-4 (Large ribosomal subunit protein uL4m)
- rpl-27 (Large ribosomal subunit protein eL27)
- rrn-4.8 (5S ribosomal RNA)
- rrn-1.1 (18S ribosomal RNA)
- rps-20 (Small ribosomal subunit protein uS10)
- rpl-37.2 (Large ribosomal subunit protein eL37)
- rpl-41.1 (60S ribosomal protein L41)
- rrn-4.2 (5S ribosomal RNA)
- rps-2 (Small ribosomal subunit protein uS5)
- rpl-13A (Large ribosomal subunit protein uL13)
- rps-15A (Ribosomal Protein, Small subunit)
- rpl-23A.1 (Large ribosomal subunit protein uL23A)
- rpl-24 (Large ribosomal subunit protein eL24)
- rps-13 (Small ribosomal subunit protein uS15)
- rrn-4.12 (5S ribosomal RNA)
- mrps-18.C (28S ribosomal protein S18c, mitochondrial)
- rps-12 (Small ribosomal subunit protein eS12)
- rpl-18A (Large ribosomal subunit protein eL20)
- rps-21 (Small ribosomal subunit protein eS21)
- rpl-31 (Large ribosomal subunit protein eL31)
- mrpl-20 (Mitochondrial Ribosomal Protein, Large)
- rrn-4.7 (5S ribosomal RNA)
- rpl-14 (Large ribosomal subunit protein eL14)
- rrn-4.10 (5S ribosomal RNA)
- mrpl-28 (Large ribosomal subunit protein bL28m)
- rpl-15 (Large ribosomal subunit protein eL15)
- fau-1 (Ubiquitin-like domain-containing protein)
- rps-27A (Ubiquitin-like protein 1)
- rps-29 (Small ribosomal subunit protein uS14)
- rpl-23A.2 (Large ribosomal subunit protein uL23B)
- rpl-35 (Large ribosomal subunit protein uL29)
- mrps-14 (Small ribosomal subunit protein uS14m)
- rpl-39 (Large ribosomal subunit protein eL39)
- Y73B3A.18 (pseudo)
- mrps-12 (Small ribosomal subunit protein uS12m)
- rpl-11.1 (Large ribosomal subunit protein uL5A)
- rpl-9 (Large ribosomal subunit protein uL6)
- mrps-21 (Mitochondrial Ribosomal Protein, Small)
- rpl-13 (Large ribosomal subunit protein eL13)
- mrps-10 (Small ribosomal subunit protein uS10m)
- rpl-36A (Large ribosomal subunit protein eL42)
- mrps-17 (Small ribosomal subunit protein uS17m)
- mrps-16 (Small ribosomal subunit protein bS16m)
- rpsa-1 (Small ribosomal subunit protein uS2)
- K08C9.7 (pseudo)
- rpl-10a (Large ribosomal subunit protein uL1)
- rpl-37.1 (Ribosomal protein L37)
- mrpl-19 (Large ribosomal subunit protein bL19m)
- rrn-4.14 (5S ribosomal RNA)
- mrps-6 (Small ribosomal subunit protein bS6m)
- rrn-4.13 (5S ribosomal RNA)
- mrpl-10 (Large ribosomal subunit protein uL10m)
- rpl-21 (Large ribosomal subunit protein eL21)
- mrpl-32 (Large ribosomal subunit protein bL32m)
- rps-6 (Small ribosomal subunit protein eS6)
- rpl-7A (Large ribosomal subunit protein eL8)
- mrps-11 (Ribosomal protein S11)
- mrpl-17 (Large ribosomal subunit protein bL17m)
- rrn-4.4 (5S ribosomal RNA)
- rrn-4.5 (5S ribosomal RNA)
- rpl-19 (Large ribosomal subunit protein eL19)
- Y54G11A.17 (L51_S25_CI-B8 domain-containing protein)
- rpl-11.2 (Large ribosomal subunit protein uL5B)
- rps-15 (Small ribosomal subunit protein uS19)
- rrn-4.1 (5S ribosomal RNA)
- rplp-1 (Large ribosomal subunit protein P1)
- rrn-4.9 (5S ribosomal RNA)
- mrpl-30 (39S ribosomal protein L30, mitochondrial)
- mrpl-22 (Large ribosomal subunit protein uL22m)
- rpl-18 (Large ribosomal subunit protein eL18)
- mrpl-24 (Large ribosomal subunit protein uL24m)
- rps-28 (Small ribosomal subunit protein eS28)
- mrps-18A (28S ribosomal protein S18a, mitochondrial)
- rrn-1.2 (18S ribosomal RNA)
- mrpl-1 (39S ribosomal protein L1, mitochondrial)
- rpl-5 (Large ribosomal subunit protein uL18)
- rps-19 (Small ribosomal subunit protein eS19)
- rplp-2.2 (Large ribosomal subunit protein P2)
- rpl-41.2 (60S ribosomal protein L41)
- rps-24 (Small ribosomal subunit protein eS24)
- rpl-12 (Large ribosomal subunit protein uL11)
- rps-3 (Small ribosomal subunit protein uS3)
- rpl-27A (Large ribosomal subunit protein uL15)
- rrn-3.1 (26S ribosomal RNA)
- rpl-17 (Large ribosomal subunit protein uL22)
- rrn-2.1 (5.8S ribosomal RNA)
- rpl-36 (Large ribosomal subunit protein eL36)
- rrn-4.6 (5S ribosomal RNA)
- rpl-22 (Large ribosomal subunit protein eL22)
- mrpl-12 (Mitochondrial Ribosomal Protein, Large)
- rps-8 (Small ribosomal subunit protein eS8)
- mrpl-2 (Large ribosomal subunit protein uL2 C-terminal domain-containing protein;Ribosomal_L2_C domain-containing protein)
- rpl-23 (Large ribosomal subunit protein uL14)
- rpl-30 (Large ribosomal subunit protein eL30)
- rpl-28 (Large ribosomal subunit protein eL28)
- rps-5 (Small ribosomal subunit protein uS7)
- F45E12.5 (60S ribosomal protein L23;Large ribosomal subunit protein uL14m)
- rpl-3 (Large ribosomal subunit protein uL3)
- mrpl-16 (Large ribosomal subunit protein uL16m)
- rsl-24D1 (putative ribosome biogenesis protein RLP24)
- rps-11 (Small ribosomal subunit protein uS17)
- rpl-38 (Large ribosomal subunit protein eL38)
- rrn-4.3 (5S ribosomal RNA)
- F34H10.1 (putative ribosomal protein F34H10.1)
- rpl-7 (Large ribosomal subunit protein uL30)
- rps-10 (Plectin/eS10 N-terminal domain-containing protein)
- rpl-8 (Large ribosomal subunit protein uL2)
- rpl-4 (Large ribosomal subunit protein uL4)
- mrps-5 (Small ribosomal subunit protein uS5m)
- rps-3A (Small ribosomal subunit protein eS1)
- rps-9 (Small ribosomal subunit protein uS4)
- rpl-34 (Large ribosomal subunit protein eL34)
- mrpl-13 (Ribosomal protein L13)
- rrn-4.15 (5S ribosomal RNA)
- mrpl-18 (Large ribosomal subunit protein uL18m)
- mrpl-21 (Large ribosomal subunit protein bL21m)
- mrpl-11 (Large ribosomal subunit protein uL11m)
- rps-23 (Small ribosomal subunit protein uS12)
- rps-18 (Small ribosomal subunit protein uS13)
- rps-7 (Small ribosomal subunit protein eS7)
- rpl-10L (Large ribosomal subunit protein uL16)
- mrpl-23 (Large ribosomal subunit protein uL23m)
- mrpl-9 (Large ribosomal subunit protein bL9m)
- ubq-2 (Ubiquitin)
- mrpl-15 (Large ribosomal subunit protein uL15m)
- rps-26 (Small ribosomal subunit protein eS26)
- rplp-2.1 (Large ribosomal subunit protein P2)
- mrpl-35 (Large ribosomal subunit protein bL35m)
- rpl-6 (Large ribosomal subunit protein eL6)
- rrn-4.16 (5S ribosomal RNA)
